Cytoplasmic dynein complex
Homo sapiens, Enrichr library Jensen COMPARTMENTS

Set type: proteins located in a subcellular compartment
Resource: http://compartments.jensenlab.org/

Genes (13):
BCL2L11, DCTN4, DYNC1H1, DYNC1I1, DYNC1I2, DYNC1LI1, DYNC1LI2, DYNLL1, DYNLRB1, DYNLRB2, DYNLT1, DYNLT3, SNX4
